Organism: Macaca mulatta
Source: Gene Ontology annotations
Aspect: biological process
Evidence codes: IEA electronic annotation

Genes annotated directly (2):
- ALKBH4 (alkB homolog 4, lysine demethylase): involved in, IEA
- ALKBH1 (alkB homolog 1, histone H2A dioxygenase): involved in, IEA

Further genes annotated to more specific terms (45):
AICDA APEX1 APOBEC2 ARID5B ASH2L ATAD2 ATAD2B ATF2 BRD7 CTCFL DPY30 EGR1 EP300 FAM47E GLYR1 HEMK2 KAT7 KAT8 KDM5A KMT2A LOC713490 MACROH2A1 MEN1 MYOCD NOC2L
OGG1 PADI2 PHF2 PRMT3 RBBP5 SGF29 SIRT7 SMARCA4 SMARCB1 SMARCD1 SPHK2 SPI1 TET1 TET2 TP53 TRMT112 VPS72 WBP2 WDR5 ZNHIT1

GO term: positive regulation of gene expression, epigenetic
An epigenetic process that increases gene expression at specific genomic regions through chromatin remodeling either by modifying higher order chromatin fiber structure, nucleosomal histones, or the cytosine DNA demethylation.
Identifier: GO:0141137
Synonyms: activation of gene expression, epigenetic; up regulation of gene expression, epigenetic; up-regulation of gene expression, epigenetic; upregulation of gene expression, epigenetic
Parent terms: is a positive regulation of gene expression; is a epigenetic regulation of gene expression
Child terms with annotated genes: transcription initiation-coupled chromatin remodeling (45)
